Organism: Sus scrofa
Source: Gene Ontology annotations
Aspect: biological process
Evidence codes: IBA biological aspect of ancestor; IEA electronic annotation; ISS sequence or structural similarity

Genes annotated directly (4):
- WBP1L (WW domain binding protein 1 like): involved in, IBA
- ENTREP1 (endosomal transmembrane epsin interactor 1): involved in, IEA
- CXCR4 (C-X-C motif chemokine receptor 4): involved in, ISS; IEA
- CXCL12 (C-X-C motif chemokine ligand 12): involved in, IEA

GO term: CXCL12-activated CXCR4 signaling pathway
The series of molecular signals initiated by the binding of the C-X-C chemokine CXCL12 to a C-X-C chemokine type 4 receptor (CXCR4) on the surface of a target cell, and ending with the regulation of a downstream cellular process, e.g. transcription.
Identifier: GO:0038160
Synonyms: CXCL12-activated CXCR4 signalling pathway
Parent terms: is a chemokine (C-X-C motif) ligand 12 signaling pathway; is a C-X-C chemokine receptor CXCR4 signaling pathway
